Gene list: testicular cell line
Species: Homo sapiens
Database: Harmonizome dataset TISSUES Curated Tissue Protein Expression Evidence Scores
Set type: tissue
Association: protein-tissue associations by integrating evidence from manual literature curation
Measurement: association by literature curation

Genes (7):
DCAF17, DDX60L, FBH1, IKZF5, RFFL, RIF1, VMA21
